Organism: Mus musculus
Source: miEAA, miRWalk GO mature

microRNAs (4):
mmu-miR-17-5p, mmu-miR-26a-5p, mmu-miR-297a-5p, mmu-miR-340-5p

microRNA set: GO0019208 phosphatase regulator activity
